# mitotic spindle-templated microtubule nucleation

Organism: Drosophila melanogaster
Source: Gene Ontology annotations
Aspect: biological process
Evidence codes: IC inferred by curator; IDA direct assay

The 'de novo' formation of a microtubule, in which tubulin heterodimers form metastable oligomeric aggregates from within the mitotic spindle.

Genes annotated directly (15):
- Grip71 (Grip71): involved in, IDA (part of mitotic spindle assembly) PMID:28351835
- msd5 (mitotic spindle density 5): involved in, IC (part of mitotic spindle assembly) PMID:28351835; IDA PMID:31933481
- gammaTub37C (gamma-Tubulin at 37C): involved in, IDA PMID:31933481
- dgt6 (dim gamma-tubulin 6): involved in, IC (part of mitotic spindle assembly) PMID:28351835; IDA (part of mitotic spindle assembly) PMID:28351835; IDA PMID:31933481
- dgt4 (dim gamma-tubulin 4): involved in, IC (part of mitotic spindle assembly) PMID:28351835; IDA PMID:31933481
- wac (wee Augmin): involved in, IC (part of mitotic spindle assembly) PMID:28351835; IDA PMID:31933481
- Grip163 (Grip163): involved in, IDA PMID:31933481
- dgt3 (dim gamma-tubulin 3): involved in, IC (part of mitotic spindle assembly) PMID:28351835; IDA (part of mitotic spindle assembly) PMID:28351835; IDA PMID:31933481
- Grip128 (Grip128): involved in, IDA PMID:31933481
- Grip84 (Gamma-tubulin ring protein 84): involved in, IDA PMID:31933481
- Grip91 (Gamma-tubulin ring protein 91): involved in, IDA PMID:31933481
- dgt5 (dim gamma-tubulin 5): involved in, IC (part of mitotic spindle assembly) PMID:28351835; IDA (part of mitotic spindle assembly) PMID:28351835; IDA PMID:31933481
- msd1 (mitotic spindle density 1): involved in, IC (part of mitotic spindle assembly) PMID:28351835; IDA PMID:31933481
- dgt2 (dim gamma-tubulin 2): involved in, IC (part of mitotic spindle assembly) PMID:28351835; IDA PMID:31933481
- Grip75 (Grip75): involved in, IDA PMID:31933481

Identifier: GO:0090221
Parent terms: is a microtubule nucleation
